Organism: Homo sapiens
Source: miEAA, miRPathDB GO Biological process mature

microRNAs (1):
hsa-miR-27b-3p

microRNA set: regulation of protein deubiquitination
